actin filament-based process
Caenorhabditis elegans, Gene Ontology annotations

Any cellular process that depends upon or alters the actin cytoskeleton, that part of the cytoskeleton comprising actin filaments and their associated proteins.

Identifier: GO:0030029
Parent terms: is a cellular process
Child terms with annotated genes: actin cytoskeleton organization (182); actin filament-based movement (10); actin filament severing (5)
Aspect: biological process
Evidence codes: IEA electronic annotation

Genes annotated directly (1):
- nmy-1 (Myosin-11): involved in, IEA

Further genes annotated to more specific terms (187):
egg-3, sorb-1, gex-3, citk-1, spe-15, igdb-1, rsf-1, sma-1, chw-1, hipr-1, stn-1, cap-2, igdb-2, ipla-3, erm-1, aipl-1, ddl-2, atn-1, dys-1, lis-1, cas-2, cdap-2, pfn-3, inft-2, egg-5,
nmy-3, osg-1, unc-78, unc-52, cnt-1, pfn-2, hum-8, ddl-1, unc-94, crp-1, hum-1, unc-6, pod-1, act-4, cul-3, unc-44, gei-1, act-2, unc-82, fln-1, unc-5, pha-2, alp-1, cyk-1, twf-2,
ced-4, cpn-2, B0303.7, valv-1, daam-1, ani-1, tag-138, pat-4, ttc-17, ced-3, ZK1321.4, D2096.11, viln-1, hum-2, arx-3, cpn-1, fli-1, ifas-2, sgn-1, cor-1, unc-45, vab-19, wshc-5, unc-89, zoo-1,
ani-3, C46H11.3, chc-1, M116.5, unc-22, unc-96, pph-6, clik-1, saps-1, myo-1, fhod-1, frl-1, ced-12, nud-2, hum-10, cap-1, wve-1, myo-3, unc-33, ifas-1, unc-27, tth-1, gsnl-1, clik-2, arx-4,
F59C12.3, hcp-2, act-3, ehbp-1, hum-6, citk-2, myo-5, rtkn-1, tnt-3, unc-53, pat-6, unc-87, pat-10, let-502, Y50D7A.10, tnt-4, ipla-2, arx-1, exc-9, hum-7, ced-2, arx-7, rho-1, F39G3.3, mel-26,
rga-6, arx-2, lgl-1, exc-6, Y57G11C.1147, tag-273, cdc-42, hmr-1, rga-3, act-1, cpn-3, tnt-2, nmad-1, ced-1, dyc-1, hum-4, mei-1, unc-70, tmd-2, tln-1, T15B12.1, spc-1, nab-1, myo-2, hum-5,
arx-6, F53E2.2, ced-10, unc-98, ani-2, hmp-2, cas-1, mig-2, arx-5, ifas-3, dyb-1, syg-1, slo-1, jnk-1, ced-9, plst-1, Y71H2AM.12, rac-2, ric-7, F26F4.5, pes-7, unc-54, egl-1, cpn-4, egg-4,
add-1, unc-15, fln-2, frg-1, myo-6, lev-11, mup-2, hmp-1, mrck-1, spc-2, abi-1, W02H5.2
